GO term: chloroplast inner membrane
Species: Arabidopsis thaliana
Database: Gene Ontology annotations
Description: The inner, i.e. lumen-facing, lipid bilayer of the chloroplast envelope; also faces the chloroplast stroma.
Identifier: GO:0009706
Synonyms: chloroplast inner envelope
Parent terms: is a plastid inner membrane; is a chloroplast membrane
Child terms with annotated genes: Tic complex (7)
Aspect: cellular component
Evidence codes: HDA high-throughput direct assay; IBA biological aspect of ancestor; IDA direct assay; IEA electronic annotation; ISS sequence or structural similarity; NAS non-traceable author statement; TAS traceable author statement

Genes annotated directly (66):
- ABCI10 (ABC transporter family protein): located in, IDA PMID:31736987
- ABCI11 (non-intrinsic ABC protein 14): located in, IDA PMID:31736987
- ABCI14 (trigalactosyldiacylglycerol 1): located in, TAS PMID:16199613; IEA
- ABCI15 (trigalactosyldiacylglycerol2): is active in, IBA | located in, IDA PMID:16818883; IEA
- ACA1: located in, IDA PMID:8234257; TAS PMID:9009223; IEA
- ACD1 (Pheophorbide a oxygenase family protein with Rieske 2Fe-2S domain-containing protein): located in, TAS PMID:14657372
- ANTR2 (Major facilitator superfamily protein): located in, IDA PMID:14564522; IEA
- APG1 (S-adenosyl-L-methionine-dependent methyltransferases superfamily protein): located in, IEA; ISS PMID:12787252
- ARASP (chloroplastic membrane metallo proteases): located in, IDA PMID:16413549; IEA
- ARC6 (Chaperone DnaJ-domain superfamily protein): is active in, IBA | located in, IDA PMID:12897262; IDA PMID:28248291; IEA
- AT1G08530 (chitinase-like protein): located in, IDA PMID:39489480
- AT1G42960 (inner membrane localized protein): located in, IDA PMID:12177442; IDA PMID:39489480
- AT1G55930 (CBS domain-containing protein / transporter associated domain-containing protein): is active in, IBA | located in, IDA PMID:35776059; IEA
- AT1G78560 (Sodium Bile acid symporter family): colocalizes with, IDA PMID:29382740; IBA
- AT1G78620 (integral membrane protein (Protein of unknown function DUF92, transmembrane)): is active in, IBA | located in, IDA PMID:12177442
- AT2G17695 (outer envelope protein): located in, IDA PMID:41703719
- AT2G38550 (Transmembrane proteins 14C): is active in, IBA | located in, HDA PMID:12766230
- AT3G13070 (CBS domain-containing protein / transporter associated domain-containing protein): is active in, IBA | located in, IDA PMID:35776059; IEA
- AT3G49560 (Mitochondrial import inner membrane translocase subunit Tim17/Tim22/Tim23 family protein): is active in, IBA | located in, IDA PMID:24248378; IEA
- AT3G51140 (DnaJ (DUF3353)): located in, HDA PMID:12766230
- AT3G57280 (Transmembrane proteins 14C): is active in, IBA | located in, HDA PMID:12766230; IDA PMID:25646734; IEA
- AT3G60590 (cytochrome P450 family protein): located in, HDA PMID:12766230
- AT3G61870 (plant/protein): located in, IDA PMID:12177442
- AT4G13590 (Uncharacterized protein family (UPF0016)): located in, HDA PMID:12766230
- AT4G31040 (CemA-like proton extrusion protein-like protein): is active in, IDA PMID:40650908
- AT5G01590 (histone-lysine N-methyltransferase ATXR3-like protein): is active in, IBA | located in, IDA PMID:23372012; IEA
- AT5G09995 (uncharacterized protein): is active in, IBA | located in, IDA PMID:39489480
- AT5G12470 (UvrABC system C protein, putative (DUF3411)): located in, HDA PMID:12766230
- AT5G13720 (Uncharacterized protein family (UPF0114)): located in, IDA PMID:12177442
- AT5G19500 (Tryptophan/tyrosine permease): located in, IDA PMID:22056429
- AT5G24650 (Mitochondrial import inner membrane translocase subunit Tim17/Tim22/Tim23 family protein): is active in, IBA | located in, IDA PMID:24248378; IEA
- AT5G24690 (plant/protein, putative (DUF3411)): located in, HDA PMID:12766230
- AT5G62720 (Integral membrane HPP family protein): located in, HDA PMID:12766230
- CDF1: located in, IDA PMID:25901327
- CH1 (Pheophorbide a oxygenase family protein with Rieske 2Fe-2S domain-containing protein): located in, IDA PMID:16537436
- CLPC1 (CLPC homologue 1): located in, IDA PMID:22353577
- COR314-TM2 (cold regulated 314 thylakoid membrane 2): is active in, IBA | located in, IDA PMID:18643950; IEA
- COR413IM1 (COLD REGULATED 314 INNER MEMBRANE 1): is active in, IBA | located in, IDA PMID:18643950; IEA
- CRD1 (dicarboxylate diiron protein, putative (Crd1)): located in, IDA PMID:14673103; IEA
- emb1211 (MORN (Membrane Occupation and Recognition Nexus) repeat-containing protein): located in, IDA PMID:23372012; IEA
- emb2410 (embryo defective 2410): is active in, IBA | located in, IDA PMID:30464337; IEA
- emb2458 (FtsH extracellular protease family): located in, IDA PMID:30309901
- EMB269 (GTP1/OBG family protein): located in, IDA PMID:20408996; IEA
- EMB3144 (AAA-type ATPase family protein): located in, IDA PMID:30309901
- FTSH12 (FTSH protease 12): located in, IDA PMID:30309901
- FtsHi1 (FtsH extracellular protease family): located in, IDA PMID:22900897; IEA
- GUN5 (magnesium-chelatase subunit chlH, chloroplast, putative / Mg-protoporphyrin IX chelatase, putative (CHLH)): located in, NAS PMID:11172074
- KEA2 (K+ efflux antiporter 2): located in, IDA PMID:27443603; IEA
- LCD1 (reticulata-like protein, putative (DUF3411)): is active in, IDA PMID:40847130; IBA
- LrgB (uncharacterized protein): located in, HDA PMID:12766230; IDA PMID:21916894
- MCD1 (multiple chloroplast division site 1): is active in, IBA | located in, IDA PMID:19135368; IDA PMID:29967285; IEA
- MDH (malate dehydrogenase): located in, IDA PMID:30309901
- MGD1 (monogalactosyl diacylglycerol synthase 1): located in, IDA PMID:11553816; IEA
- MINE1 (homologue of bacterial MinE 1): colocalizes with, IDA PMID:19584524
- OEP37 (chloroplast outer envelope protein 37): located in, IDA PMID:12177442
- RBL10 (RHOMBOID-like protein 10): is active in, IBA | located in, IDA PMID:31062431
- RBL15 (RHOMBOID-like protein 15): located in, IDA PMID:22738221; IEA
- RCP1 (root cap 1 (RCP1)): located in, HDA PMID:12766230; TAS PMID:15862090; IEA
- RER1 (reticulata-related 1): is active in, IDA PMID:40847130; IBA | located in, HDA PMID:12766230
- Tic20-I (translocon at the inner envelope membrane of chloroplasts 20): is active in, IBA | located in, IDA PMID:21874592; IDA PMID:23372012; IEA
- Tic20-II (putative conserved protein ycf60): is active in, IBA | located in, IDA PMID:21874592; IEA
- TIC21 (translocon at inner membrane of chloroplasts 21): located in, IDA PMID:16891400; IEA
- Tic32-IVa (NAD(P)-binding Rossmann-fold superfamily protein): located in, IDA PMID:12177442; IEA
- TIC40 (hydroxyproline-rich glycoprotein family protein): is active in, IBA | located in, IDA PMID:17060496; IEA
- VTE1 (tocopherol cyclase, chloroplast / vitamin E deficient 1 (VTE1) / sucrose export defective 1 (SXD1)): located in, TAS PMID:12213958
- ycf1: is active in, IBA | located in, IDA PMID:23372012; IEA

Genes annotated directly: located in, IEA (27):
DiT1, TIC110, TIC55-II, PGLCT, AT4G13010, Mfl1, SULA, FAD7, LPPgamma, PTAC4, CAC3, SHS1, FAD6, FZL, KEA1, HMA1, DiT2.2, cemA, CJD1, LPPepsilon1, DIT2.1, ACD1-LIKE, PHT2;1, AT1G05140, LPPepsilon2,
MIND, Tic62

Genes annotated directly: is active in, IBA | located in, IEA (4):
AT1G04945, PARC6, Tic20-IV, Tic20-V

Genes annotated directly: is active in, IBA (5):
AT1G33265 AT1G50740 AT2G26240 AT3G20510 AT3G43520

Further genes annotated to more specific terms (2):
- AT3G09860 (actin T1-like protein)
- AT2G43630 (nucleusenvelope protein)
